Phenotype: resistance to chemicals: decreased (calmidazolium)
Species: Saccharomyces cerevisiae S288C
Database: Saccharomyces Genome Database phenotype annotations
Parent terms: is a resistance to chemicals: decreased

Genes whose perturbation gives this phenotype (27):
- MRPL35 (mitochondrial 54S ribosomal protein mL38 MRPL35): null, heterozygous diploid, systematic mutation set PMID:24360837
- AGC1 (citrin): null, heterozygous diploid, systematic mutation set PMID:24360837
- MSN5 (karyopherin MSN5): null, homozygous diploid, systematic mutation set PMID:24360837
- ERG11 (sterol 14-demethylase): null, heterozygous diploid, systematic mutation set PMID:24360837
- HAL5 (protein kinase HAL5): null, heterozygous diploid, systematic mutation set PMID:24360837; null, homozygous diploid, systematic mutation set PMID:24360837
- PUP1 (proteasome core particle subunit beta 2): null, heterozygous diploid, systematic mutation set PMID:24360837
- SCL1 (proteasome core particle subunit alpha 1): null, heterozygous diploid, systematic mutation set PMID:24360837
- EMC1 (Emc1p): null, homozygous diploid, systematic mutation set PMID:24360837
- TRK1 (Trk1p): null, homozygous diploid, systematic mutation set PMID:24360837
- IMP21 (Imp21p): null, heterozygous diploid, systematic mutation set PMID:24360837
- WHI3 (mRNA-binding protein WHI3): null, heterozygous diploid, systematic mutation set PMID:24360837; null, homozygous diploid, systematic mutation set PMID:24360837
- YCL046W: null, homozygous diploid, systematic mutation set PMID:24360837
- SRO9 (Sro9p): null, heterozygous diploid, systematic mutation set PMID:24360837
- TUP1 (chromatin-silencing transcriptional regulator TUP1): null, heterozygous diploid, systematic mutation set PMID:24360837
- SRB5 (Srb5p): null, homozygous diploid, systematic mutation set PMID:24360837
- SLM1 (phosphatidylinositol 4,5-bisphosphate-binding protein): null, heterozygous diploid, systematic mutation set PMID:24360837; null, homozygous diploid, systematic mutation set PMID:24360837
- ACT1 (actin): null, heterozygous diploid, systematic mutation set PMID:24360837
- PRE9 (proteasome core particle subunit alpha 3): null, heterozygous diploid, systematic mutation set PMID:24360837
- JIP4 (Jip4p): null, heterozygous diploid, systematic mutation set PMID:24360837; null, homozygous diploid, systematic mutation set PMID:24360837
- RGL1 (Rgl1p): null, homozygous diploid, systematic mutation set PMID:24360837
- ZUO1 (zuotin): null, homozygous diploid, systematic mutation set PMID:24360837
- IDP1 (isocitrate dehydrogenase (NADP(+)) IDP1): null, homozygous diploid, systematic mutation set PMID:24360837
- SPO22 (Spo22p): null, heterozygous diploid, systematic mutation set PMID:24360837
- RIM20 (Rim20p): null, heterozygous diploid, systematic mutation set PMID:24360837
- PRE6 (proteasome core particle subunit alpha 4): null, heterozygous diploid, systematic mutation set PMID:24360837
- TUB1 (alpha-tubulin TUB1): null, heterozygous diploid, systematic mutation set PMID:24360837
- TDA10 (putative ATP-dependent kinase): null, heterozygous diploid, systematic mutation set PMID:24360837
